Organism: Mus musculus
Source: miEAA, GO Annotations indirect mature

microRNAs (5):
mmu-miR-17-5p, mmu-miR-26a-5p, mmu-miR-26b-5p, mmu-miR-301b-3p, mmu-miR-449a-5p

microRNA set: negative regulation of interleukin-13 production (GO:0032696)
